GO term: kinetochore organization
Species: Drosophila melanogaster
Database: Gene Ontology annotations
Description: A process that is carried out at the cellular level which results in the assembly, arrangement of constituent parts, or disassembly of the kinetochore, a multisubunit complex that is located at the centromeric region of DNA and provides an attachment point for the spindle microtubules.
Identifier: GO:0051383
Synonyms: kinetochore organisation
Parent terms: is a chromosome organization
Child terms with annotated genes: kinetochore assembly (13)
Aspect: biological process
Evidence codes: IDA direct assay; IMP mutant phenotype

Genes annotated directly (5):
- asp (abnormal spindle): involved in, IMP PMID:17412918
- Cam (Calmodulin): involved in, IMP PMID:17412918
- cid (centromere identifier): involved in, IDA PMID:11483958
- DCTN1-p150 (Dynactin 1, p150 subunit): involved in, IMP PMID:16107559
- Lis-1 (Lissencephaly-1): involved in, IMP PMID:16107559

Further genes annotated to more specific terms (12):
- cal1 (chromosome alignment defect 1)
- Cenp-C (Centromeric protein-C)
- Chrac-14 (Chromatin accessibility complex 14kD protein)
- Hat1 (Histone acetyltransferase 1)
- HipHop (HP1-HOAP-interacting protein)
- His3.3A (Histone H3.3A)
- His3.3B (Histone H3.3B)
- mam (mastermind)
- mars (mars)
- Nasp (Nuclear autoantigenic sperm protein)
- rod (rough deal)
- Spc105R (Spc105-related)
